TRIM36 (Homo sapiens): relations recorded in curated interaction databases

TRIM36 interacts with APC (BioGRID) [PMID 34079125]; ARHGAP21 (BioGRID) [PMID 34079125]; ARHGEF2 (BioGRID) [PMID 34079125]; ASPM (BioGRID) [PMID 34079125]; ATG16L1 (BioGRID) [PMID 37689310]; ATG9A (BioGRID) [PMID 34369648]; BRCA1 (BioGRID) [PMID 36058131]; BTBD8 (BioGRID) [PMID 34079125]; BTRC (IntAct/BioGRID) [PMID 32296183]; CAMSAP1 (BioGRID) [PMID 34079125]; CAMSAP2 (BioGRID) [PMID 34079125]; CAMSAP3 (BioGRID) [PMID 34079125]; CC2D1A (BioGRID) [PMID 34079125]; CCNB1 (BioGRID) [PMID 34079125]; CCNE1 (BioGRID) [PMID 36062277]; CCP110 (BioGRID) [PMID 34079125]; CCSER2 (BioGRID) [PMID 34079125]; CDC14A (IntAct/BioGRID) [PMID 27880917]; CDC14B (BioGRID) [PMID 33961781]; CDC27 (BioGRID) [PMID 34079125]; CDK5RAP2 (BioGRID) [PMID 34079125]; CENPH (BioGRID) [PMID 19232519]; CEP104 (BioGRID) [PMID 34079125]; CEP135 (BioGRID) [PMID 34079125]; CEP162 (BioGRID) [PMID 34079125].
TRIM36 interacts with CEP170B (BioGRID) [PMID 34079125]; CEP290 (BioGRID) [PMID 34079125]; CEP350 (BioGRID) [PMID 34079125]; CEP44 (BioGRID) [PMID 34079125]; CEP55 (BioGRID) [PMID 34079125]; CFAP97 (BioGRID) [PMID 34079125]; CHMP2B (BioGRID) [PMID 34079125]; CKAP2 (BioGRID) [PMID 34079125]; CKAP2L (BioGRID) [PMID 34079125]; CLASP1 (BioGRID) [PMID 34079125]; CLASP2 (BioGRID) [PMID 34079125]; CLIP1 (BioGRID) [PMID 34079125]; CUL3 (BioGRID) [PMID 35563538]; DCDC2 (BioGRID) [PMID 34079125]; DCLK1 (BioGRID) [PMID 34079125]; DCTN1 (IntAct/BioGRID) [PMID 26638075, 34079125]; DDX39A (BioGRID) [PMID 32393512]; DLGAP5 (BioGRID) [PMID 34079125]; DNAJA2 (BioGRID) [PMID 34079125]; E2F1 (HPRD) [PMID 16360038]; EIF4A2 (IntAct/BioGRID) [PMID 25416956]; EML4 (BioGRID) [PMID 34079125]; ESPL1 (BioGRID) [PMID 34079125]; FAM161A (BioGRID) [PMID 34079125]; FBL (BioGRID) [PMID 34079125].
TRIM36 interacts with FSD1 (BioGRID) [PMID 34079125]; GAS2L3 (BioGRID) [PMID 34079125]; GEN1 (BioGRID) [PMID 34079125]; GLRX3 (IntAct/BioGRID) [PMID 25416956, 32296183]; GLUD2 (BioGRID) [PMID 34079125]; GRB7 (IntAct/BioGRID) [PMID 25416956]; GTSE1 (BioGRID) [PMID 34079125]; H2BC5 (BioGRID) [PMID 34079125]; H3C1 (BioGRID) [PMID 34079125]; H3C10 (BioGRID) [PMID 34079125]; H3C11 (BioGRID) [PMID 34079125]; H3C12 (BioGRID) [PMID 34079125]; H3C2 (BioGRID) [PMID 34079125]; H3C3 (BioGRID) [PMID 34079125]; H3C4 (BioGRID) [PMID 34079125]; H3C6 (BioGRID) [PMID 34079125]; H3C7 (BioGRID) [PMID 34079125]; H3C8 (BioGRID) [PMID 34079125]; HAUS8 (BioGRID) [PMID 34079125]; HMMR (BioGRID) [PMID 34079125]; HSP90AA1 (BioGRID) [PMID 22939624]; HSP90AB1 (IntAct) [PMID 22939624]; HSPA1A (BioGRID) [PMID 34079125]; HSPA1B (BioGRID) [PMID 34079125]; HSPA7 (BioGRID) [PMID 34079125].
TRIM36 interacts with KIAA0753 (IntAct/BioGRID) [PMID 26638075]; KIF14 (BioGRID) [PMID 34079125]; KIF15 (BioGRID) [PMID 34079125]; KIF1B (BioGRID) [PMID 34079125]; KIF2A (BioGRID) [PMID 34079125]; KIF2C (BioGRID) [PMID 34079125]; KIF7 (BioGRID) [PMID 34079125]; KNSTRN (BioGRID) [PMID 34079125]; KRT18 (BioGRID) [PMID 34079125]; KRT8 (BioGRID) [PMID 34079125]; LCA5 (IntAct/BioGRID) [PMID 26638075]; LUZP1 (BioGRID) [PMID 34079125]; MAP1A (BioGRID) [PMID 34079125]; MAP1S (BioGRID) [PMID 34079125]; MAP2 (BioGRID) [PMID 34079125]; MAP4 (BioGRID) [PMID 34079125]; MAP7 (BioGRID) [PMID 34079125]; MAP7D1 (BioGRID) [PMID 34079125]; MAP7D2 (BioGRID) [PMID 34079125]; MAP7D3 (BioGRID) [PMID 34079125]; MAP9 (BioGRID) [PMID 34079125]; MAPRE1 (BioGRID) [PMID 34079125]; MAPRE2 (BioGRID) [PMID 34079125]; MAPRE3 (BioGRID) [PMID 34079125]; MAPT (BioGRID) [PMID 34079125].
TRIM36 interacts with MARK2 (BioGRID) [PMID 34079125]; MAST4 (BioGRID) [PMID 34079125]; MPHOSPH9 (BioGRID) [PMID 34079125]; MTCL1 (BioGRID) [PMID 34079125]; MTCL2 (BioGRID) [PMID 34079125]; MTUS1 (BioGRID) [PMID 34079125]; NAV1 (BioGRID) [PMID 34079125]; NDC80 (BioGRID) [PMID 34079125]; NEDD1 (BioGRID) [PMID 34079125]; NEK1 (BioGRID) [PMID 34079125]; NEK4 (BioGRID) [PMID 34079125]; NFX1 (BioGRID) [PMID 34079125]; NUF2 (BioGRID) [PMID 34079125]; PAK4 (BioGRID) [PMID 34079125]; PLEKHA5 (BioGRID) [PMID 34079125]; PLK1 (BioGRID) [PMID 34079125]; PRC1 (BioGRID) [PMID 34079125]; PSRC1 (BioGRID) [PMID 34079125]; RAD51 (BioGRID) [PMID 36058131]; RIGI (BioGRID) [PMID 32513696]; SECISBP2 (BioGRID) [PMID 34079125]; SEPTIN9 (BioGRID) [PMID 34079125]; SH3PXD2B (BioGRID) [PMID 34079125]; SKA1 (BioGRID) [PMID 34079125]; SKA3 (BioGRID) [PMID 34079125].
TRIM36 interacts with SLAIN1 (BioGRID) [PMID 34079125]; SLAIN2 (BioGRID) [PMID 34079125]; SPAG5 (BioGRID) [PMID 34079125]; SPECC1 (BioGRID) [PMID 34079125]; SPECC1L (BioGRID) [PMID 34079125]; SPICE1 (IntAct/BioGRID) [PMID 26638075, 34079125]; SUGT1 (BioGRID) [PMID 34079125]; TDRD3 (BioGRID) [PMID 34079125]; TFDP1 (HPRD) [PMID 16360038]; TRAF3IP3 (IntAct/BioGRID) [PMID 25416956]; TRIM67 (BioGRID) [PMID 36215168]; TTK (BioGRID) [PMID 34079125]; TUBA1A (BioGRID) [PMID 34079125]; TUBA4A (BioGRID) [PMID 34079125]; UBB (BioGRID) [PMID 34079125]; UBC (BioGRID) [PMID 19232519]; UBE2D2 (BioGRID) [PMID 19232519]; UBE2H (IntAct/BioGRID) [PMID 19549727]; UPF3B (BioGRID) [PMID 34079125]; USP31 (BioGRID) [PMID 34079125]; VIM (BioGRID) [PMID 34079125]; ZC2HC1A (BioGRID) [PMID 34079125]; ZC3H15 (BioGRID) [PMID 34079125]; ZC3H7A (BioGRID) [PMID 29395067]; ZMAT2 (IntAct/BioGRID) [PMID 25416956].
TRIM36 interacts with ZNF417 (IntAct/BioGRID) [PMID 25416956]; ZNF512B (BioGRID) [PMID 34079125]; ZNF587 (IntAct/BioGRID) [PMID 25416956].